PMC5441529-41537 2017 10 MOESM5 ESM.xlsx-Perturbagen Comparison-71 Common Elements In SZ-KD-Therap And RA-KD-Causative AR
Homo sapiens, Enrichr library Rummagene transcription factors

Study: PMC5441529
Set type: gene sets mined from supplementary tables of open-access papers
Resource: https://rummagene.com/

Genes (74):
- UQCR11 (ubiquinol-cytochrome c reductase, complex III subunit XI)
- F12 (coagulation factor XII)
- MAP2K5 (mitogen-activated protein kinase kinase 5)
- MAP3K1 (mitogen-activated protein kinase kinase kinase 1)
- XPNPEP3 (X-prolyl aminopeptidase 3)
- HLA-DQA2 (major histocompatibility complex, class II, DQ alpha 2)
- CTSL (cathepsin L)
- RFX5 (regulatory factor X5)
- DCPS (decapping enzyme, scavenger)
- IKBKB (inhibitor of nuclear factor kappa B kinase subunit beta)
- GCA (grancalcin)
- TSN (translin)
- TYRO3 (TYRO3 protein tyrosine kinase)
- LRSAM1 (leucine rich repeat and sterile alpha motif containing 1)
- CTSV (cathepsin V)
- ARPC5 (actin related protein 2/3 complex subunit 5)
- DYNLT3 (dynein light chain Tctex-type 3)
- MEOX2 (mesenchyme homeobox 2)
- SSBP2 (single stranded DNA binding protein 2)
- TLE1 (TLE family member 1, transcriptional corepressor)
- FANCF (FA complementation group F)
- CDKN1B (cyclin dependent kinase inhibitor 1B)
- RASSF2 (Ras association domain family member 2)
- PTPN1 (protein tyrosine phosphatase non-receptor type 1)
- PHACTR1 (phosphatase and actin regulator 1)
- VIPR1 (vasoactive intestinal peptide receptor 1)
- DFFB (DNA fragmentation factor subunit beta)
- HLA-DQA1 (major histocompatibility complex, class II, DQ alpha 1)
- EPAS1 (endothelial PAS domain protein 1)
- FOXJ3 (forkhead box J3)
- AK3 (adenylate kinase 3)
- NFKBIB (NFKB inhibitor beta)
- CCDC86 (coiled-coil domain containing 86)
- ABAT (4-aminobutyrate aminotransferase)
- S100A1 (S100 calcium binding protein A1)
- IDH3A (isocitrate dehydrogenase (NAD(+)) 3 catalytic subunit alpha)
- HYAL1 (hyaluronidase 1)
- HLA-DMA (major histocompatibility complex, class II, DM alpha)
- CSNK2B (casein kinase 2 beta)
- RAB27A (RAB27A, member RAS oncogene family)
- GNG8 (G protein subunit gamma 8)
- MALT1 (MALT1 paracaspase)
- RYBP (RING1 and YY1 binding protein)
- UBE2K (ubiquitin conjugating enzyme E2 K)
- YES1 (YES proto-oncogene 1, Src family tyrosine kinase)
- KRT8 (keratin 8)
- ZNF8 (zinc finger protein 8)
- NFE2L2 (NFE2 like bZIP transcription factor 2)
- PPP2R1A (protein phosphatase 2 scaffold subunit Aalpha)
- CDO1 (cysteine dioxygenase type 1)
- NFYB (nuclear transcription factor Y subunit beta)
- ST7 (suppression of tumorigenicity 7)
- CSNK2A1 (casein kinase 2 alpha 1)
- ADORA2B (adenosine A2b receptor)
- EIF2AK3 (eukaryotic translation initiation factor 2 alpha kinase 3)
- POLR3K (RNA polymerase III subunit K)
- NPC1 (NPC intracellular cholesterol transporter 1)
- PPIA (peptidylprolyl isomerase A)
- IGF2 (insulin like growth factor 2)
- CSNK2A3 (casein kinase 2 alpha 3)
- CYP1A1 (cytochrome P450 family 1 subfamily A member 1)
- GALNS (galactosamine (N-acetyl)-6-sulfatase)
- PBRM1 (polybromo 1)
- TLR4 (toll like receptor 4)
- PIP4K2C (phosphatidylinositol-5-phosphate 4-kinase type 2 gamma)
- PDLIM4 (PDZ and LIM domain 4)
- SMC1A (structural maintenance of chromosomes 1A)
- HSPA4 (heat shock protein family A (Hsp70) member 4)
- MLLT11 (MLLT11 transcription factor 7 cofactor)
- IMPDH1 (inosine monophosphate dehydrogenase 1)
- RET (ret proto-oncogene)
- LGALS2 (galectin 2)
- SUFU (SUFU negative regulator of hedgehog signaling)
- GMPS (guanosine monophosphate synthase)
